Compound: MORIN
Species: Homo sapiens
Database: DGIdb

Targets (20):
- ADAMTSL4-AS1 (ADAMTSL4 antisense RNA 1): DTC
- ADORA2A (adenosine A2a receptor): inhibitor; GuideToPharmacology
- APEX1 (apurinic/apyrimidinic endodeoxyribonuclease 1): DTC
- BAZ2B (bromodomain adjacent to zinc finger domain 2B): DTC
- CBX1 (chromobox 1): DTC
- CYP2C9 (cytochrome P450 family 2 subfamily C member 9): DTC
- EHMT2 (euchromatic histone lysine methyltransferase 2): DTC
- EYA2 (EYA transcriptional coactivator and phosphatase 2): DTC
- FEN1 (flap structure-specific endonuclease 1): DTC
- GAA (alpha glucosidase): DTC
- HSD17B10 (hydroxysteroid 17-beta dehydrogenase 10): DTC
- KDM4E (lysine demethylase 4E): DTC
- MAPT (microtubule associated protein tau): DTC
- MPHOSPH8 (M-phase phosphoprotein 8): DTC
- POLB (DNA polymerase beta): DTC
- POLH (DNA polymerase eta): DTC
- POLI (DNA polymerase iota): DTC
- POLK (DNA polymerase kappa): DTC
- RECQL (RecQ like helicase): DTC
- USP1 (ubiquitin specific peptidase 1): DTC
